Disease: keratoconjunctivitis sicca
Species: Mus musculus
Database: Alliance of Genome Resources disease annotations
Description: Drying and inflammation of the conjunctiva as a result of insufficient lacrimal secretion. When found in association with XEROSTOMIA and polyarthritis, it is called SJOGREN'S SYNDROME.
Identifier: DOID:12895
Synonyms: KCS
Parent terms: is a dry eye syndrome; is a keratoconjunctivitis
Evidence codes: IEA electronic annotation

Associated genes (4):
- Il6 (interleukin 6): marker via orthology, IEA based on IL6 (Hsa)
- Maml1 (mastermind like transcriptional coactivator 1): implicated via orthology, IEA based on MAML1 (Hsa)
- Tnf (tumor necrosis factor): marker via orthology, IEA based on TNF (Hsa)
- Ccr5 (C-C motif chemokine receptor 5): marker via orthology, IEA based on CCR5 (Hsa)
